HERC1
Homo sapiens, miEAA, NPInter mature

microRNAs (77):
hsa-miR-320b, hsa-miR-496, hsa-miR-4269, hsa-miR-548b-3p, hsa-miR-149-3p, hsa-miR-488-3p, hsa-miR-577, hsa-miR-548d-3p, hsa-miR-448, hsa-miR-205-3p, hsa-miR-4263, hsa-miR-3163, hsa-miR-655-3p, hsa-miR-324-3p, hsa-miR-548x-3p, hsa-miR-578, hsa-miR-193b-3p, hsa-miR-96-3p, hsa-miR-16-2-3p, hsa-miR-892b, hsa-miR-501-3p, hsa-miR-3121-3p, hsa-miR-548e-3p, hsa-miR-548w, hsa-miR-548i,
hsa-miR-1470, hsa-miR-195-3p, hsa-miR-320a-3p, hsa-miR-411-3p, hsa-miR-4272, hsa-miR-7-1-3p, hsa-miR-548f-3p, hsa-miR-576-3p, hsa-miR-485-3p, hsa-miR-548c-3p, hsa-miR-9-3p, hsa-miR-664a-3p, hsa-miR-548a-3p, hsa-miR-466, hsa-miR-1206, hsa-miR-559, hsa-miR-504-5p, hsa-miR-26b-3p, hsa-miR-7-2-3p, hsa-miR-320c, hsa-miR-944, hsa-miR-2117, hsa-miR-548h-5p, hsa-miR-587, hsa-miR-4255,
hsa-miR-193a-3p, hsa-miR-495-3p, hsa-miR-548p, hsa-miR-124-3p, hsa-miR-379-3p, hsa-miR-4290, hsa-miR-320d, hsa-miR-607, hsa-miR-455-3p, hsa-miR-4273, hsa-miR-499a-3p, hsa-miR-590-3p, hsa-miR-1248, hsa-miR-4275, hsa-miR-616-3p, hsa-miR-3065-3p, hsa-miR-548o-3p, hsa-miR-513a-3p, hsa-miR-548j-5p, hsa-miR-380-3p, hsa-miR-548g-3p, hsa-miR-511-5p, hsa-miR-1323, hsa-miR-130b-3p, hsa-miR-624-3p,
hsa-miR-570-3p, hsa-miR-548a-5p
